Organism: Homo sapiens
Source: miEAA, GO Annotations indirect mature

microRNAs (1295):
hsa-let-7a-2-3p, hsa-let-7a-5p, hsa-let-7b-5p, hsa-let-7c-3p, hsa-let-7c-5p, hsa-let-7d-5p, hsa-let-7e-5p, hsa-let-7f-2-3p, hsa-let-7f-5p, hsa-let-7g-3p, hsa-let-7g-5p, hsa-let-7i-5p, hsa-miR-1-3p, hsa-miR-1-5p, hsa-miR-100-3p, hsa-miR-100-5p, hsa-miR-101-3p, hsa-miR-103a-2-5p, hsa-miR-103a-3p, hsa-miR-105-5p, hsa-miR-106a-3p, hsa-miR-106a-5p, hsa-miR-106b-3p, hsa-miR-106b-5p, hsa-miR-107,
hsa-miR-10a-3p, hsa-miR-10a-5p, hsa-miR-10b-5p, hsa-miR-1182, hsa-miR-1184, hsa-miR-1185-1-3p, hsa-miR-1185-2-3p, hsa-miR-1185-5p, hsa-miR-1200, hsa-miR-1203, hsa-miR-1205, hsa-miR-1208, hsa-miR-122-5p, hsa-miR-1224-3p, hsa-miR-1224-5p, hsa-miR-1225-3p, hsa-miR-1226-3p, hsa-miR-1227-5p, hsa-miR-1228-3p, hsa-miR-1229-3p, hsa-miR-1233-3p, hsa-miR-1233-5p, hsa-miR-1234-3p, hsa-miR-1236-3p, hsa-miR-1238-5p,
hsa-miR-124-3p, hsa-miR-1245b-3p, hsa-miR-1245b-5p, hsa-miR-1247-3p, hsa-miR-1249-5p, hsa-miR-1251-5p, hsa-miR-1252-3p, hsa-miR-1252-5p, hsa-miR-1253, hsa-miR-1255a, hsa-miR-1255b-2-3p, hsa-miR-1255b-5p, hsa-miR-1257, hsa-miR-125a-3p, hsa-miR-125a-5p, hsa-miR-125b-5p, hsa-miR-1260a, hsa-miR-1260b, hsa-miR-1261, hsa-miR-1264, hsa-miR-1265, hsa-miR-1266-5p, hsa-miR-1269a, hsa-miR-1269b, hsa-miR-1271-3p,
hsa-miR-1272, hsa-miR-1273c, hsa-miR-1273h-3p, hsa-miR-1273h-5p, hsa-miR-1276, hsa-miR-1277-5p, hsa-miR-1279, hsa-miR-128-3p, hsa-miR-1281, hsa-miR-1283, hsa-miR-1285-3p, hsa-miR-1287-3p, hsa-miR-1289, hsa-miR-129-5p, hsa-miR-1290, hsa-miR-1294, hsa-miR-1295b-3p, hsa-miR-1295b-5p, hsa-miR-1296-3p, hsa-miR-1296-5p, hsa-miR-1297, hsa-miR-1298-5p, hsa-miR-1301-3p, hsa-miR-1303, hsa-miR-1304-3p,
hsa-miR-1305, hsa-miR-1306-5p, hsa-miR-130a-3p, hsa-miR-130a-5p, hsa-miR-130b-3p, hsa-miR-130b-5p, hsa-miR-132-3p, hsa-miR-1321, hsa-miR-1322, hsa-miR-1324, hsa-miR-133a-5p, hsa-miR-134-5p, hsa-miR-1343-5p, hsa-miR-135b-3p, hsa-miR-136-5p, hsa-miR-138-5p, hsa-miR-140-3p, hsa-miR-141-3p, hsa-miR-141-5p, hsa-miR-142-3p, hsa-miR-142-5p, hsa-miR-143-3p, hsa-miR-143-5p, hsa-miR-144-3p, hsa-miR-145-3p,
hsa-miR-1468-3p, hsa-miR-1468-5p, hsa-miR-146a-3p, hsa-miR-146a-5p, hsa-miR-146b-5p, hsa-miR-1470, hsa-miR-147a, hsa-miR-148a-3p, hsa-miR-148b-3p, hsa-miR-149-3p, hsa-miR-149-5p, hsa-miR-150-5p, hsa-miR-151a-3p, hsa-miR-152-3p, hsa-miR-152-5p, hsa-miR-155-5p, hsa-miR-15a-5p, hsa-miR-15b-3p, hsa-miR-15b-5p, hsa-miR-16-1-3p, hsa-miR-16-2-3p, hsa-miR-16-5p, hsa-miR-17-3p, hsa-miR-17-5p, hsa-miR-181a-2-3p,
hsa-miR-181a-5p, hsa-miR-181b-5p, hsa-miR-181c-5p, hsa-miR-181d-3p, hsa-miR-181d-5p, hsa-miR-182-3p, hsa-miR-182-5p, hsa-miR-1825, hsa-miR-1827, hsa-miR-183-5p, hsa-miR-184, hsa-miR-185-3p, hsa-miR-185-5p, hsa-miR-186-5p, hsa-miR-187-3p, hsa-miR-187-5p, hsa-miR-188-5p, hsa-miR-18a-3p, hsa-miR-18a-5p, hsa-miR-18b-3p, hsa-miR-18b-5p, hsa-miR-1909-5p, hsa-miR-190a-3p, hsa-miR-191-5p, hsa-miR-1910-3p,
hsa-miR-1911-5p, hsa-miR-1912-3p, hsa-miR-1914-5p, hsa-miR-1915-3p, hsa-miR-192-5p, hsa-miR-193a-5p, hsa-miR-193b-3p, hsa-miR-193b-5p, hsa-miR-195-3p, hsa-miR-196a-3p, hsa-miR-196a-5p, hsa-miR-196b-5p, hsa-miR-197-3p, hsa-miR-1972, hsa-miR-1976, hsa-miR-199a-5p, hsa-miR-199b-5p, hsa-miR-19a-3p, hsa-miR-19b-3p, hsa-miR-202-3p, hsa-miR-202-5p, hsa-miR-203a-3p, hsa-miR-203b-3p, hsa-miR-204-3p, hsa-miR-2053,
hsa-miR-20a-3p, hsa-miR-20a-5p, hsa-miR-20b-5p, hsa-miR-21-5p, hsa-miR-210-3p, hsa-miR-2110, hsa-miR-2113, hsa-miR-2114-3p, hsa-miR-2115-3p, hsa-miR-2115-5p, hsa-miR-212-3p, hsa-miR-214-5p, hsa-miR-215-3p, hsa-miR-215-5p, hsa-miR-216a-3p, hsa-miR-216a-5p, hsa-miR-216b-3p, hsa-miR-216b-5p, hsa-miR-217-5p, hsa-miR-218-1-3p, hsa-miR-218-5p, hsa-miR-219a-5p, hsa-miR-219b-3p, hsa-miR-219b-5p, hsa-miR-221-3p,
hsa-miR-222-3p, hsa-miR-222-5p, hsa-miR-223-5p, hsa-miR-224-3p, hsa-miR-224-5p, hsa-miR-2277-3p, hsa-miR-2355-5p, hsa-miR-2392, hsa-miR-23a-3p, hsa-miR-23b-3p, hsa-miR-23c, hsa-miR-24-3p, hsa-miR-2467-3p, hsa-miR-2467-5p, hsa-miR-25-3p, hsa-miR-25-5p, hsa-miR-2681-3p, hsa-miR-2681-5p, hsa-miR-2682-3p, hsa-miR-26a-2-3p, hsa-miR-26a-5p, hsa-miR-26b-5p, hsa-miR-27a-3p, hsa-miR-27a-5p, hsa-miR-27b-3p,
hsa-miR-27b-5p, hsa-miR-28-5p, hsa-miR-296-3p, hsa-miR-297, hsa-miR-298, hsa-miR-29a-5p, hsa-miR-29b-1-5p, hsa-miR-29b-3p, hsa-miR-29c-3p, hsa-miR-301a-3p, hsa-miR-301b-3p, hsa-miR-302a-5p, hsa-miR-302b-5p, hsa-miR-302d-5p, hsa-miR-302f, hsa-miR-3064-3p, hsa-miR-3065-3p, hsa-miR-3065-5p, hsa-miR-3074-5p, hsa-miR-30a-3p, hsa-miR-30a-5p, hsa-miR-30b-3p, hsa-miR-30c-1-3p, hsa-miR-30c-2-3p, hsa-miR-30c-5p,
hsa-miR-30d-3p, hsa-miR-30e-3p, hsa-miR-31-5p, hsa-miR-3116, hsa-miR-3118, hsa-miR-3119, hsa-miR-3120-5p, hsa-miR-3121-3p, hsa-miR-3121-5p, hsa-miR-3122, hsa-miR-3124-3p, hsa-miR-3125, hsa-miR-3126-5p, hsa-miR-3127-3p, hsa-miR-3129-3p, hsa-miR-3130-5p, hsa-miR-3135a, hsa-miR-3135b, hsa-miR-3138, hsa-miR-3142, hsa-miR-3148, hsa-miR-3149, hsa-miR-3150a-3p, hsa-miR-3150b-3p, hsa-miR-3153,
hsa-miR-3155a, hsa-miR-3155b, hsa-miR-3157-3p, hsa-miR-3157-5p, hsa-miR-3158-3p, hsa-miR-3158-5p, hsa-miR-3160-3p, hsa-miR-3162-5p, hsa-miR-3163, hsa-miR-3165, hsa-miR-3166, hsa-miR-3170, hsa-miR-3173-3p, hsa-miR-3175, hsa-miR-3177-5p, hsa-miR-3179, hsa-miR-3180, hsa-miR-3180-3p, hsa-miR-3180-5p, hsa-miR-3185, hsa-miR-3187-3p, hsa-miR-3187-5p, hsa-miR-3188, hsa-miR-3189-5p, hsa-miR-3190-3p,
hsa-miR-3190-5p, hsa-miR-3192-5p, hsa-miR-3195, hsa-miR-3196, hsa-miR-3197, hsa-miR-3198, hsa-miR-32-5p, hsa-miR-3202, hsa-miR-320a-3p, hsa-miR-320b, hsa-miR-320c, hsa-miR-320d, hsa-miR-323b-3p, hsa-miR-324-3p, hsa-miR-324-5p, hsa-miR-325, hsa-miR-328-3p, hsa-miR-328-5p, hsa-miR-329-3p, hsa-miR-329-5p, hsa-miR-330-3p, hsa-miR-330-5p, hsa-miR-331-3p, hsa-miR-335-3p, hsa-miR-335-5p,
hsa-miR-338-5p, hsa-miR-339-5p, hsa-miR-33a-3p, hsa-miR-33b-3p, hsa-miR-340-5p, hsa-miR-342-3p, hsa-miR-342-5p, hsa-miR-346, hsa-miR-34a-5p, hsa-miR-34b-3p, hsa-miR-34c-5p, hsa-miR-3529-3p, hsa-miR-3605-5p, hsa-miR-3609, hsa-miR-361-5p, hsa-miR-3611, hsa-miR-3612, hsa-miR-3613-3p, hsa-miR-3613-5p, hsa-miR-3614-5p, hsa-miR-3615, hsa-miR-3616-3p, hsa-miR-3617-3p, hsa-miR-3617-5p, hsa-miR-362-3p,
hsa-miR-3620-3p, hsa-miR-3622a-3p, hsa-miR-3622a-5p, hsa-miR-3622b-3p, hsa-miR-363-3p, hsa-miR-3646, hsa-miR-3650, hsa-miR-3651, hsa-miR-3652, hsa-miR-3654, hsa-miR-3658, hsa-miR-3659, hsa-miR-365a-3p, hsa-miR-365b-3p, hsa-miR-3662, hsa-miR-3663-5p, hsa-miR-3664-5p, hsa-miR-3665, hsa-miR-3666, hsa-miR-3667-3p, hsa-miR-3667-5p, hsa-miR-367-3p, hsa-miR-3670, hsa-miR-3671, hsa-miR-3672,
hsa-miR-3674, hsa-miR-3675-3p, hsa-miR-3678-3p, hsa-miR-3679-3p, hsa-miR-3679-5p, hsa-miR-3680-3p, hsa-miR-3681-3p, hsa-miR-3683, hsa-miR-3688-3p, hsa-miR-3688-5p, hsa-miR-3689a-3p, hsa-miR-3689a-5p, hsa-miR-3689b-3p, hsa-miR-3689b-5p, hsa-miR-3689c, hsa-miR-3689d, hsa-miR-3689e, hsa-miR-3689f, hsa-miR-369-3p, hsa-miR-3691-3p, hsa-miR-3691-5p, hsa-miR-3692-3p, hsa-miR-3692-5p, hsa-miR-3714, hsa-miR-371a-3p,
hsa-miR-371a-5p, hsa-miR-371b-3p, hsa-miR-371b-5p, hsa-miR-372-5p, hsa-miR-373-5p, hsa-miR-374a-5p, hsa-miR-374b-3p, hsa-miR-374b-5p, hsa-miR-374c-5p, hsa-miR-375-3p, hsa-miR-376a-2-5p, hsa-miR-376a-3p, hsa-miR-376b-3p, hsa-miR-376b-5p, hsa-miR-376c-5p, hsa-miR-377-5p, hsa-miR-378a-3p, hsa-miR-378j, hsa-miR-382-3p, hsa-miR-382-5p, hsa-miR-383-3p, hsa-miR-383-5p, hsa-miR-3907, hsa-miR-3908, hsa-miR-3911,
hsa-miR-3913-5p, hsa-miR-3914, hsa-miR-3915, hsa-miR-3916, hsa-miR-3920, hsa-miR-3922-5p, hsa-miR-3924, hsa-miR-3925-5p, hsa-miR-3926, hsa-miR-3927-3p, hsa-miR-3927-5p, hsa-miR-3928-3p, hsa-miR-3929, hsa-miR-3934-3p, hsa-miR-3935, hsa-miR-3936, hsa-miR-3941, hsa-miR-3942-5p, hsa-miR-3943, hsa-miR-3944-5p, hsa-miR-3975, hsa-miR-3978, hsa-miR-409-3p, hsa-miR-409-5p, hsa-miR-410-3p,
hsa-miR-411-5p, hsa-miR-412-3p, hsa-miR-423-3p, hsa-miR-423-5p, hsa-miR-4251, hsa-miR-4252, hsa-miR-4254, hsa-miR-4257, hsa-miR-4258, hsa-miR-4259, hsa-miR-4260, hsa-miR-4262, hsa-miR-4267, hsa-miR-4268, hsa-miR-4269, hsa-miR-4270, hsa-miR-4271, hsa-miR-4275, hsa-miR-4278, hsa-miR-4279, hsa-miR-4280, hsa-miR-4282, hsa-miR-4283, hsa-miR-4284, hsa-miR-4286,
hsa-miR-4287, hsa-miR-4289, hsa-miR-4290, hsa-miR-4294, hsa-miR-4295, hsa-miR-4299, hsa-miR-4302, hsa-miR-4303, hsa-miR-4306, hsa-miR-4307, hsa-miR-4308, hsa-miR-4309, hsa-miR-4310, hsa-miR-4311, hsa-miR-4316, hsa-miR-4318, hsa-miR-432-5p, hsa-miR-4323, hsa-miR-4324, hsa-miR-4325, hsa-miR-4326, hsa-miR-4328, hsa-miR-4421, hsa-miR-4422, hsa-miR-4423-3p,
hsa-miR-4423-5p, hsa-miR-4425, hsa-miR-4427, hsa-miR-4428, hsa-miR-4429, hsa-miR-4430, hsa-miR-4432, hsa-miR-4433a-3p, hsa-miR-4433b-3p, hsa-miR-4435, hsa-miR-4436b-3p, hsa-miR-4436b-5p, hsa-miR-4438, hsa-miR-4441, hsa-miR-4443, hsa-miR-4445-5p, hsa-miR-4446-5p, hsa-miR-4451, hsa-miR-4456, hsa-miR-4458, hsa-miR-4460, hsa-miR-4464, hsa-miR-4465, hsa-miR-4468, hsa-miR-4469,
hsa-miR-4470, hsa-miR-4474-3p, hsa-miR-4474-5p, hsa-miR-4476, hsa-miR-4477a, hsa-miR-4478, hsa-miR-4481, hsa-miR-4482-3p, hsa-miR-4482-5p, hsa-miR-4486, hsa-miR-4487, hsa-miR-4489, hsa-miR-4490, hsa-miR-4496, hsa-miR-4499, hsa-miR-449a, hsa-miR-449b-3p, hsa-miR-449b-5p, hsa-miR-4500, hsa-miR-4501, hsa-miR-4502, hsa-miR-4503, hsa-miR-4505, hsa-miR-4506, hsa-miR-450a-1-3p,
hsa-miR-450a-2-3p, hsa-miR-450b-3p, hsa-miR-450b-5p, hsa-miR-4510, hsa-miR-4518, hsa-miR-451b, hsa-miR-452-3p, hsa-miR-452-5p, hsa-miR-4521, hsa-miR-4522, hsa-miR-4523, hsa-miR-4524a-3p, hsa-miR-4524b-3p, hsa-miR-4527, hsa-miR-4529-3p, hsa-miR-4533, hsa-miR-4534, hsa-miR-4535, hsa-miR-4536-5p, hsa-miR-454-3p, hsa-miR-454-5p, hsa-miR-455-3p, hsa-miR-4632-5p, hsa-miR-4633-5p, hsa-miR-4635,
hsa-miR-4639-3p, hsa-miR-4640-5p, hsa-miR-4642, hsa-miR-4643, hsa-miR-4644, hsa-miR-4645-5p, hsa-miR-4646-5p, hsa-miR-4649-3p, hsa-miR-4649-5p, hsa-miR-4651, hsa-miR-4652-3p, hsa-miR-4658, hsa-miR-4659a-3p, hsa-miR-4659b-3p, hsa-miR-466, hsa-miR-4660, hsa-miR-4661-3p, hsa-miR-4662a-3p, hsa-miR-4663, hsa-miR-4664-5p, hsa-miR-4666a-5p, hsa-miR-4667-3p, hsa-miR-4668-3p, hsa-miR-4668-5p, hsa-miR-4670-5p,
hsa-miR-4672, hsa-miR-4673, hsa-miR-4676-3p, hsa-miR-4676-5p, hsa-miR-4680-3p, hsa-miR-4680-5p, hsa-miR-4682, hsa-miR-4683, hsa-miR-4684-3p, hsa-miR-4684-5p, hsa-miR-4685-3p, hsa-miR-4687-5p, hsa-miR-4689, hsa-miR-4690-3p, hsa-miR-4691-5p, hsa-miR-4694-3p, hsa-miR-4695-3p, hsa-miR-4696, hsa-miR-4698, hsa-miR-4699-3p, hsa-miR-4699-5p, hsa-miR-4700-3p, hsa-miR-4703-5p, hsa-miR-4704-3p, hsa-miR-4708-5p,
hsa-miR-4709-3p, hsa-miR-4710, hsa-miR-4711-3p, hsa-miR-4713-3p, hsa-miR-4715-3p, hsa-miR-4716-3p, hsa-miR-4716-5p, hsa-miR-4717-3p, hsa-miR-4719, hsa-miR-4720-3p, hsa-miR-4721, hsa-miR-4722-3p, hsa-miR-4722-5p, hsa-miR-4723-5p, hsa-miR-4724-5p, hsa-miR-4725-3p, hsa-miR-4726-3p, hsa-miR-4726-5p, hsa-miR-4727-3p, hsa-miR-4728-3p, hsa-miR-4728-5p, hsa-miR-4729, hsa-miR-4731-5p, hsa-miR-4733-3p, hsa-miR-4735-3p,
hsa-miR-4735-5p, hsa-miR-4736, hsa-miR-4739, hsa-miR-4742-3p, hsa-miR-4745-5p, hsa-miR-4747-5p, hsa-miR-4748, hsa-miR-4752, hsa-miR-4753-3p, hsa-miR-4753-5p, hsa-miR-4755-3p, hsa-miR-4755-5p, hsa-miR-4756-3p, hsa-miR-4756-5p, hsa-miR-4758-5p, hsa-miR-4760-5p, hsa-miR-4762-3p, hsa-miR-4762-5p, hsa-miR-4763-5p, hsa-miR-4764-5p, hsa-miR-4766-5p, hsa-miR-4768-3p, hsa-miR-4768-5p, hsa-miR-4770, hsa-miR-4771,
hsa-miR-4772-3p, hsa-miR-4772-5p, hsa-miR-4773, hsa-miR-4775, hsa-miR-4778-3p, hsa-miR-4778-5p, hsa-miR-4780, hsa-miR-4781-3p, hsa-miR-4782-3p, hsa-miR-4784, hsa-miR-4787-3p, hsa-miR-4789-3p, hsa-miR-4793-3p, hsa-miR-4793-5p, hsa-miR-4794, hsa-miR-4795-5p, hsa-miR-4796-3p, hsa-miR-4797-5p, hsa-miR-4798-5p, hsa-miR-4800-5p, hsa-miR-4802-3p, hsa-miR-4802-5p, hsa-miR-4803, hsa-miR-4804-3p, hsa-miR-483-3p,
hsa-miR-483-5p, hsa-miR-484, hsa-miR-485-3p, hsa-miR-485-5p, hsa-miR-486-3p, hsa-miR-486-5p, hsa-miR-488-5p, hsa-miR-490-3p, hsa-miR-490-5p, hsa-miR-491-3p, hsa-miR-491-5p, hsa-miR-492, hsa-miR-493-5p, hsa-miR-494-3p, hsa-miR-495-3p, hsa-miR-495-5p, hsa-miR-496, hsa-miR-498-5p, hsa-miR-499a-3p, hsa-miR-499b-3p, hsa-miR-5003-3p, hsa-miR-5003-5p, hsa-miR-5004-3p, hsa-miR-5006-3p, hsa-miR-5007-3p,
hsa-miR-5007-5p, hsa-miR-5009-3p, hsa-miR-5009-5p, hsa-miR-500a-3p, hsa-miR-500a-5p, hsa-miR-500b-3p, hsa-miR-501-5p, hsa-miR-5010-3p, hsa-miR-5011-3p, hsa-miR-5011-5p, hsa-miR-502-5p, hsa-miR-504-3p, hsa-miR-504-5p, hsa-miR-505-3p, hsa-miR-505-5p, hsa-miR-506-5p, hsa-miR-507, hsa-miR-508-3p, hsa-miR-508-5p, hsa-miR-5088-3p, hsa-miR-5088-5p, hsa-miR-5089-3p, hsa-miR-5089-5p, hsa-miR-509-3p, hsa-miR-5093,
hsa-miR-510-5p, hsa-miR-511-3p, hsa-miR-511-5p, hsa-miR-512-5p, hsa-miR-513b-3p, hsa-miR-513b-5p, hsa-miR-513c-5p, hsa-miR-514b-5p, hsa-miR-515-3p, hsa-miR-515-5p, hsa-miR-516a-3p, hsa-miR-516b-3p, hsa-miR-516b-5p, hsa-miR-5186, hsa-miR-5187-3p, hsa-miR-5187-5p, hsa-miR-5189-5p, hsa-miR-518c-5p, hsa-miR-5190, hsa-miR-5192, hsa-miR-5193, hsa-miR-5196-3p, hsa-miR-5196-5p, hsa-miR-5197-3p, hsa-miR-5197-5p,
hsa-miR-519a-3p, hsa-miR-519b-3p, hsa-miR-519c-3p, hsa-miR-519d-3p, hsa-miR-519d-5p, hsa-miR-519e-3p, hsa-miR-519e-5p, hsa-miR-520a-5p, hsa-miR-520d-5p, hsa-miR-520g-3p, hsa-miR-520h, hsa-miR-522-3p, hsa-miR-524-5p, hsa-miR-525-5p, hsa-miR-526b-3p, hsa-miR-526b-5p, hsa-miR-539-3p, hsa-miR-542-3p, hsa-miR-544a, hsa-miR-544b, hsa-miR-545-5p, hsa-miR-548a-3p, hsa-miR-548a-5p, hsa-miR-548aa, hsa-miR-548ab,
hsa-miR-548ad-5p, hsa-miR-548ae-3p, hsa-miR-548ae-5p, hsa-miR-548ah-3p, hsa-miR-548ah-5p, hsa-miR-548aj-3p, hsa-miR-548ak, hsa-miR-548am-3p, hsa-miR-548am-5p, hsa-miR-548an, hsa-miR-548ao-5p, hsa-miR-548ap-3p, hsa-miR-548ap-5p, hsa-miR-548aq-3p, hsa-miR-548aq-5p, hsa-miR-548ar-3p, hsa-miR-548ar-5p, hsa-miR-548as-3p, hsa-miR-548as-5p, hsa-miR-548at-5p, hsa-miR-548au-3p, hsa-miR-548au-5p, hsa-miR-548av-5p, hsa-miR-548ax, hsa-miR-548ay-5p,
hsa-miR-548az-3p, hsa-miR-548az-5p, hsa-miR-548b-5p, hsa-miR-548bb-5p, hsa-miR-548c-3p, hsa-miR-548c-5p, hsa-miR-548d-5p, hsa-miR-548e-3p, hsa-miR-548e-5p, hsa-miR-548f-3p, hsa-miR-548h-5p, hsa-miR-548i, hsa-miR-548j-3p, hsa-miR-548j-5p, hsa-miR-548k, hsa-miR-548l, hsa-miR-548m, hsa-miR-548n, hsa-miR-548o-5p, hsa-miR-548p, hsa-miR-548s, hsa-miR-548t-3p, hsa-miR-548t-5p, hsa-miR-548v, hsa-miR-548w,
hsa-miR-548x-3p, hsa-miR-548y, hsa-miR-550a-3-5p, hsa-miR-550a-5p, hsa-miR-551b-5p, hsa-miR-552-3p, hsa-miR-552-5p, hsa-miR-557, hsa-miR-5571-5p, hsa-miR-5572, hsa-miR-5579-3p, hsa-miR-5579-5p, hsa-miR-558, hsa-miR-5580-3p, hsa-miR-5581-3p, hsa-miR-5582-3p, hsa-miR-5582-5p, hsa-miR-5583-5p, hsa-miR-5584-5p, hsa-miR-5585-3p, hsa-miR-5586-5p, hsa-miR-5587-5p, hsa-miR-5589-3p, hsa-miR-5589-5p, hsa-miR-559,
hsa-miR-5590-3p, hsa-miR-5591-3p, hsa-miR-561-3p, hsa-miR-562, hsa-miR-567, hsa-miR-5680, hsa-miR-5681b, hsa-miR-5685, hsa-miR-5688, hsa-miR-569, hsa-miR-5690, hsa-miR-5692a, hsa-miR-5692b, hsa-miR-5692c, hsa-miR-5693, hsa-miR-5694, hsa-miR-5695, hsa-miR-5696, hsa-miR-5698, hsa-miR-5699-3p, hsa-miR-570-3p, hsa-miR-5700, hsa-miR-5702, hsa-miR-571, hsa-miR-574-5p,
hsa-miR-575, hsa-miR-576-3p, hsa-miR-577, hsa-miR-578, hsa-miR-5787, hsa-miR-579-3p, hsa-miR-580-3p, hsa-miR-580-5p, hsa-miR-582-3p, hsa-miR-583, hsa-miR-584-5p, hsa-miR-586, hsa-miR-587, hsa-miR-588, hsa-miR-589-3p, hsa-miR-589-5p, hsa-miR-590-3p, hsa-miR-592, hsa-miR-593-3p, hsa-miR-593-5p, hsa-miR-597-3p, hsa-miR-597-5p, hsa-miR-598-3p, hsa-miR-603, hsa-miR-605-3p,
hsa-miR-605-5p, hsa-miR-6069, hsa-miR-607, hsa-miR-6071, hsa-miR-6073, hsa-miR-6074, hsa-miR-6077, hsa-miR-608, hsa-miR-6080, hsa-miR-6081, hsa-miR-6083, hsa-miR-6086, hsa-miR-6088, hsa-miR-609, hsa-miR-6090, hsa-miR-612, hsa-miR-6124, hsa-miR-6126, hsa-miR-6127, hsa-miR-6129, hsa-miR-6130, hsa-miR-6131, hsa-miR-6133, hsa-miR-6134, hsa-miR-615-3p,
hsa-miR-616-5p, hsa-miR-6165, hsa-miR-619-5p, hsa-miR-622, hsa-miR-623, hsa-miR-625-5p, hsa-miR-626, hsa-miR-627-3p, hsa-miR-627-5p, hsa-miR-628-3p, hsa-miR-629-3p, hsa-miR-636, hsa-miR-637, hsa-miR-641, hsa-miR-648, hsa-miR-6499-3p, hsa-miR-650, hsa-miR-6500-3p, hsa-miR-6501-3p, hsa-miR-6501-5p, hsa-miR-6503-5p, hsa-miR-6504-3p, hsa-miR-6505-3p, hsa-miR-6506-5p, hsa-miR-6507-3p,
hsa-miR-6509-3p, hsa-miR-651-3p, hsa-miR-6510-3p, hsa-miR-6511a-5p, hsa-miR-6512-3p, hsa-miR-6513-5p, hsa-miR-6514-3p, hsa-miR-6514-5p, hsa-miR-6515-3p, hsa-miR-6515-5p, hsa-miR-6516-5p, hsa-miR-653-3p, hsa-miR-654-3p, hsa-miR-655-3p, hsa-miR-655-5p, hsa-miR-658, hsa-miR-659-3p, hsa-miR-659-5p, hsa-miR-660-3p, hsa-miR-661, hsa-miR-664a-3p, hsa-miR-664a-5p, hsa-miR-664b-3p, hsa-miR-665, hsa-miR-6715a-3p,
hsa-miR-6715b-5p, hsa-miR-6719-3p, hsa-miR-6720-3p, hsa-miR-6720-5p, hsa-miR-6721-5p, hsa-miR-6727-3p, hsa-miR-6728-5p, hsa-miR-6729-3p, hsa-miR-6729-5p, hsa-miR-6731-5p, hsa-miR-6732-3p, hsa-miR-6732-5p, hsa-miR-6733-5p, hsa-miR-6734-3p, hsa-miR-6734-5p, hsa-miR-6735-5p, hsa-miR-6736-3p, hsa-miR-6738-3p, hsa-miR-6739-5p, hsa-miR-6744-5p, hsa-miR-6746-5p, hsa-miR-6747-3p, hsa-miR-6749-3p, hsa-miR-675-3p, hsa-miR-6751-5p,
hsa-miR-6752-5p, hsa-miR-6753-5p, hsa-miR-6754-3p, hsa-miR-6754-5p, hsa-miR-6756-3p, hsa-miR-6756-5p, hsa-miR-6757-3p, hsa-miR-6757-5p, hsa-miR-6758-3p, hsa-miR-6758-5p, hsa-miR-6760-5p, hsa-miR-6762-5p, hsa-miR-6763-5p, hsa-miR-6764-5p, hsa-miR-6765-3p, hsa-miR-6765-5p, hsa-miR-6766-3p, hsa-miR-6766-5p, hsa-miR-6768-5p, hsa-miR-6769a-3p, hsa-miR-6769b-5p, hsa-miR-6770-5p, hsa-miR-6771-3p, hsa-miR-6771-5p, hsa-miR-6773-3p,
hsa-miR-6777-3p, hsa-miR-6778-3p, hsa-miR-6778-5p, hsa-miR-6779-5p, hsa-miR-6780a-5p, hsa-miR-6780b-5p, hsa-miR-6781-3p, hsa-miR-6782-3p, hsa-miR-6782-5p, hsa-miR-6783-5p, hsa-miR-6784-3p, hsa-miR-6785-5p, hsa-miR-6787-3p, hsa-miR-6788-5p, hsa-miR-6790-5p, hsa-miR-6792-3p, hsa-miR-6792-5p, hsa-miR-6793-3p, hsa-miR-6794-3p, hsa-miR-6794-5p, hsa-miR-6795-3p, hsa-miR-6795-5p, hsa-miR-6796-3p, hsa-miR-6797-5p, hsa-miR-6798-5p,
hsa-miR-6799-5p, hsa-miR-6801-5p, hsa-miR-6803-5p, hsa-miR-6804-5p, hsa-miR-6805-5p, hsa-miR-6807-3p, hsa-miR-6807-5p, hsa-miR-6808-5p, hsa-miR-6809-3p, hsa-miR-6810-5p, hsa-miR-6811-3p, hsa-miR-6812-3p, hsa-miR-6815-3p, hsa-miR-6816-5p, hsa-miR-6818-3p, hsa-miR-6818-5p, hsa-miR-6822-3p, hsa-miR-6823-3p, hsa-miR-6823-5p, hsa-miR-6825-5p, hsa-miR-6826-3p, hsa-miR-6826-5p, hsa-miR-6828-5p, hsa-miR-6830-3p, hsa-miR-6831-5p,
hsa-miR-6832-3p, hsa-miR-6832-5p, hsa-miR-6833-3p, hsa-miR-6833-5p, hsa-miR-6835-5p, hsa-miR-6837-3p, hsa-miR-6839-5p, hsa-miR-6840-3p, hsa-miR-6842-3p, hsa-miR-6842-5p, hsa-miR-6843-3p, hsa-miR-6844, hsa-miR-6845-3p, hsa-miR-6845-5p, hsa-miR-6847-3p, hsa-miR-6848-3p, hsa-miR-6849-3p, hsa-miR-6850-3p, hsa-miR-6851-5p, hsa-miR-6854-5p, hsa-miR-6855-5p, hsa-miR-6856-5p, hsa-miR-6857-5p, hsa-miR-6858-3p, hsa-miR-6858-5p,
hsa-miR-6859-3p, hsa-miR-6859-5p, hsa-miR-6860, hsa-miR-6861-3p, hsa-miR-6862-3p, hsa-miR-6863, hsa-miR-6864-3p, hsa-miR-6864-5p, hsa-miR-6865-3p, hsa-miR-6866-3p, hsa-miR-6867-3p, hsa-miR-6867-5p, hsa-miR-6868-3p, hsa-miR-6869-5p, hsa-miR-6870-5p, hsa-miR-6872-3p, hsa-miR-6873-3p, hsa-miR-6873-5p, hsa-miR-6874-5p, hsa-miR-6875-3p, hsa-miR-6875-5p, hsa-miR-6876-3p, hsa-miR-6876-5p, hsa-miR-6878-5p, hsa-miR-6879-3p,
hsa-miR-6879-5p, hsa-miR-6880-5p, hsa-miR-6883-5p, hsa-miR-6884-5p, hsa-miR-6885-3p, hsa-miR-6885-5p, hsa-miR-6886-3p, hsa-miR-6887-3p, hsa-miR-6887-5p, hsa-miR-6888-3p, hsa-miR-6888-5p, hsa-miR-6890-3p, hsa-miR-6890-5p, hsa-miR-6891-5p, hsa-miR-6893-5p, hsa-miR-6894-3p, hsa-miR-6894-5p, hsa-miR-6895-3p, hsa-miR-6895-5p, hsa-miR-7-1-3p, hsa-miR-7-2-3p, hsa-miR-7-5p, hsa-miR-708-3p, hsa-miR-7106-5p, hsa-miR-7107-5p,
hsa-miR-7108-3p, hsa-miR-7109-5p, hsa-miR-711, hsa-miR-7110-5p, hsa-miR-7111-5p, hsa-miR-7113-5p, hsa-miR-7114-5p, hsa-miR-7151-3p, hsa-miR-7153-3p, hsa-miR-7153-5p, hsa-miR-7154-3p, hsa-miR-7156-3p, hsa-miR-7157-5p, hsa-miR-7158-3p, hsa-miR-7159-3p, hsa-miR-7160-5p, hsa-miR-7162-5p, hsa-miR-744-3p, hsa-miR-744-5p, hsa-miR-7515, hsa-miR-760, hsa-miR-765, hsa-miR-766-3p, hsa-miR-766-5p, hsa-miR-767-5p,
hsa-miR-769-3p, hsa-miR-7703, hsa-miR-7706, hsa-miR-7843-5p, hsa-miR-7844-5p, hsa-miR-7845-5p, hsa-miR-7846-3p, hsa-miR-7847-3p, hsa-miR-7850-5p, hsa-miR-7851-3p, hsa-miR-7853-5p, hsa-miR-7855-5p, hsa-miR-7975, hsa-miR-7977, hsa-miR-7978, hsa-miR-802, hsa-miR-8054, hsa-miR-8055, hsa-miR-8056, hsa-miR-8057, hsa-miR-8058, hsa-miR-8061, hsa-miR-8063, hsa-miR-8064, hsa-miR-8065,
hsa-miR-8071, hsa-miR-8081, hsa-miR-8082, hsa-miR-8085, hsa-miR-8086, hsa-miR-8088, hsa-miR-8485, hsa-miR-873-3p, hsa-miR-873-5p, hsa-miR-874-3p, hsa-miR-875-3p, hsa-miR-877-3p, hsa-miR-885-3p, hsa-miR-885-5p, hsa-miR-887-5p, hsa-miR-889-3p, hsa-miR-891a-3p, hsa-miR-891b, hsa-miR-892c-3p, hsa-miR-892c-5p, hsa-miR-9-3p, hsa-miR-9-5p, hsa-miR-924, hsa-miR-92a-1-5p, hsa-miR-92a-2-5p,
hsa-miR-92a-3p, hsa-miR-92b-3p, hsa-miR-93-3p, hsa-miR-93-5p, hsa-miR-938, hsa-miR-939-3p, hsa-miR-939-5p, hsa-miR-940, hsa-miR-941, hsa-miR-942-3p, hsa-miR-942-5p, hsa-miR-943, hsa-miR-944, hsa-miR-95-5p, hsa-miR-96-3p, hsa-miR-96-5p, hsa-miR-98-5p, hsa-miR-99a-3p, hsa-miR-99a-5p, hsa-miR-99b-3p

microRNA set: chromosome (GO:0005694)
